GO term: 3',5'-cyclic-nucleotide phosphodiesterase activity
Species: Pseudomonas aeruginosa PAO1
Database: Gene Ontology annotations
Description: Catalysis of the reaction: a nucleoside 3',5'-cyclic phosphate + H2O = a nucleoside 5'-phosphate.
Identifier: GO:0004114
Synonyms: 3',5' cyclic-nucleotide phosphodiesterase activity
Parent terms: is a cyclic-nucleotide phosphodiesterase activity
Aspect: molecular function
Evidence codes: IDA direct assay

Genes annotated directly (1):
- arr (aminoglycoside response regulator): enables, IDA PMID:16121184
